# spastic ataxia 8

Organism: Rattus norvegicus
Source: Rat Genome Database disease ontology annotations
Evidence codes: ISO sequence orthology

A spastic ataxia that is characterized by onset of primarily motor dysfunction within the first year of life and that has material basis in homozygous mutation in the NKX6-2 gene on chromosome 8q21.

Genes annotated directly (1):
- Nkx6-2 (NK6 homeobox 2): ISO from OMIM; ISO from ClinVar PMID:25741868

Identifier: DOID:0080252
Synonyms: NKX6-2-RELATED CONDITION; NKX6-2-RELATED DISORDERS; spastic ataxia 8, autosomal recessive, with hypomyelinating leukodystrophy; SPAX8
Parent terms: is a autosomal recessive disease; is a spastic ataxia; is a leukodystrophy
